Nup107
Mus musculus, miEAA, miRTarBase mature

microRNAs (3):
- mmu-miR-1192
- mmu-miR-124-3p
- mmu-miR-495-3p
